Set: Estriol 3-sulfate 16-glucuronide
Species: Homo sapiens
Database: Harmonizome dataset HMDB Metabolites of Enzymes
Link: http://www.hmdb.ca/metabolites/HMDB10356
Set type: metabolite
Association: protein-metabolite associations by manual literature curation
Measurement: association by literature curation

Genes (18):
GUSB, UGT1A1, UGT1A10, UGT1A3, UGT1A4, UGT1A5, UGT1A6, UGT1A7, UGT1A8, UGT1A9, UGT2A1, UGT2A3, UGT2B11, UGT2B15, UGT2B17, UGT2B28, UGT2B4, UGT2B7
